Organism: Sus scrofa
Source: Gene Ontology annotations
Aspect: biological process
Evidence codes: IEA electronic annotation; ISS sequence or structural similarity

Genes annotated directly (2):
- RPL3L (ribosomal protein L3 like): involved in, IEA
- TGFB1 (transforming growth factor beta 1): involved in, ISS

Further genes annotated to more specific terms (16):
ACTN3 CTNNB1 DLL1 FGF3 FRMD4B MEF2C MEGF10 MRTFB MYF5 MYF6 MYOD1 MYOG SHOX2 SIRT2 TWIST1 WNT3A

GO term: regulation of striated muscle tissue development
Any process that modulates the frequency, rate or extent of striated muscle development.
Identifier: GO:0016202
Parent terms: is a regulation of muscle organ development; is a regulation of muscle tissue development
Regulates: regulates striated muscle tissue development
Child terms with annotated genes: negative regulation of striated muscle tissue development (4); positive regulation of striated muscle tissue development (12); regulation of skeletal muscle tissue development (13); regulation of cardiac muscle tissue development (1)
